Pathway: Nicotinate and Nicotinamide Metabolism
Species: Homo sapiens
Database: PathWhiz, Enrichment Map gene sets
Identifier: PW000151

Genes (14):
- BST1 (bone marrow stromal cell antigen 1)
- NNT (nicotinamide nucleotide transhydrogenase)
- NT5C2 (5'-nucleotidase, cytosolic II)
- NUDT12 (nudix hydrolase 12)
- AOX1 (aldehyde oxidase 1)
- QPRT (quinolinate phosphoribosyltransferase)
- NADK (NAD kinase)
- NAMPT (nicotinamide phosphoribosyltransferase)
- NMNAT2 (nicotinamide nucleotide adenylyltransferase 2)
- ENPP1 (ectonucleotide pyrophosphatase/phosphodiesterase 1)
- NNMT (nicotinamide N-methyltransferase)
- PNP (purine nucleoside phosphorylase)
- NMRK1 (nicotinamide riboside kinase 1)
- NADSYN1 (NAD synthetase 1)
